Organism: Homo sapiens
Source: ENCORI (starBase), predicted sites supported by Argonaute CLIP-seq

Targets (130):
- TGOLN2 (trans-golgi network protein 2)
- C19orf25 (chromosome 19 open reading frame 25)
- CORO1B (coronin 1B)
- ADM (adrenomedullin)
- ANGEL2 (angel homolog 2)
- EDC3 (enhancer of mRNA decapping 3)
- POU3F3 (POU class 3 homeobox 3)
- ATXN1 (ataxin 1)
- COMT (catechol-O-methyltransferase)
- BLOC1S3 (biogenesis of lysosomal organelles complex 1 subunit 3)
- DAPK3 (death associated protein kinase 3)
- MECP2 (methyl-CpG binding protein 2)
- NFIC (nuclear factor I C)
- TMEM41B (transmembrane protein 41B)
- ZDHHC12 (zDHHC palmitoyltransferase 12)
- FNBP1 (formin binding protein 1)
- PDPK1 (3-phosphoinositide dependent protein kinase 1)
- CD276 (CD276 molecule)
- BCL2L2-PABPN1 (BCL2L2-PABPN1 readthrough)
- GDPD5 (glycerophosphodiester phosphodiesterase domain containing 5)
- TRIM8 (tripartite motif containing 8)
- TMBIM1 (transmembrane BAX inhibitor motif containing 1)
- PLAGL2 (PLAG1 like zinc finger 2)
- METTL2B (methyltransferase 2B, tRNA N3-cytidine)
- ZNF142 (zinc finger protein 142)
- BTN3A1 (butyrophilin subfamily 3 member A1)
- MAP4 (microtubule associated protein 4)
- ARHGAP1 (Rho GTPase activating protein 1)
- SLC26A1 (solute carrier family 26 member 1)
- TTC39A (tetratricopeptide repeat domain 39A)
- HIC2 (HIC ZBTB transcriptional repressor 2)
- DOT1L (DOT1 like histone lysine methyltransferase)
- ATP6V1C1 (ATPase H+ transporting V1 subunit C1)
- TRAPPC14 (trafficking protein particle complex subunit 14)
- ARHGDIB (Rho GDP dissociation inhibitor beta)
- MAP1B (microtubule associated protein 1B)
- ADGRB2 (adhesion G protein-coupled receptor B2)
- PAFAH1B1 (platelet activating factor acetylhydrolase 1b regulatory subunit 1)
- ARHGEF26 (Rho guanine nucleotide exchange factor 26)
- AUTS2 (activator of transcription and developmental regulator AUTS2)
- CEP170B (centrosomal protein 170B)
- MRPL49 (mitochondrial ribosomal protein L49)
- ARPC1B (actin related protein 2/3 complex subunit 1B)
- HIPK2 (homeodomain interacting protein kinase 2)
- PDIA6 (protein disulfide isomerase family A member 6)
- PPP2R5D (protein phosphatase 2 regulatory subunit B'delta)
- MTCH1 (mitochondrial carrier 1)
- ADD1 (adducin 1)
- DARS2 (aspartyl-tRNA synthetase 2, mitochondrial)
- EGR3 (early growth response 3)
- GNS (glucosamine (N-acetyl)-6-sulfatase)
- GALNT2 (polypeptide N-acetylgalactosaminyltransferase 2)
- AC068946.2
- PRKCD (protein kinase C delta)
- VAT1 (vesicle amine transport 1)
- CYB561D1 (cytochrome b561 family member D1)
- IP6K1 (inositol hexakisphosphate kinase 1)
- JCAD (junctional cadherin 5 associated)
- CREB3L2 (cAMP responsive element binding protein 3 like 2)
- IGF2BP1 (insulin like growth factor 2 mRNA binding protein 1)
- CSTB (cystatin B)
- BCL2L1 (BCL2 like 1)
- KLF6 (KLF transcription factor 6)
- MAPRE2 (microtubule associated protein RP/EB family member 2)
- ELL (elongation factor for RNA polymerase II)
- ELAVL1 (ELAV like RNA binding protein 1)
- XRCC6 (X-ray repair cross complementing 6)
- ARHGEF7 (Rho guanine nucleotide exchange factor 7)
- CCDC88A (coiled-coil and HOOK domain protein 88A)
- EZH1 (enhancer of zeste 1 polycomb repressive complex 2 subunit)
- COTL1 (coactosin like F-actin binding protein 1)
- ALKBH5 (alkB homolog 5, RNA demethylase)
- KIF26A (kinesin family member 26A)
- PTGES3 (prostaglandin E synthase 3)
- GOLGA2 (golgin A2)
- SPRING1 (SREBF pathway regulator in golgi 1)
- MICAL3 (microtubule associated monooxygenase, calponin and LIM domain containing 3)
- RNF34 (ring finger protein 34)
- MAP1A (microtubule associated protein 1A)
- NSMF (NMDA receptor synaptonuclear signaling and neuronal migration factor)
- PHLDB1 (pleckstrin homology like domain family B member 1)
- PABPN1 (poly(A) binding protein nuclear 1)
- BIRC5 (baculoviral IAP repeat containing 5)
- CHST14 (carbohydrate sulfotransferase 14)
- LUZP1 (leucine zipper protein 1)
- ZBTB7B (zinc finger and BTB domain containing 7B)
- LRATD1 (LRAT domain containing 1)
- MEF2D (myocyte enhancer factor 2D)
- POU2F1 (POU class 2 homeobox 1)
- UBE2L3 (ubiquitin conjugating enzyme E2 L3)
- AC004922.1
- TMEM127 (transmembrane protein 127)
- ATG9A (autophagy related 9A)
- PMEPA1 (prostate transmembrane protein, androgen induced 1)
- NDOR1 (NADPH dependent diflavin oxidoreductase 1)
- CDC25B (cell division cycle 25B)
- TIMP2 (TIMP metallopeptidase inhibitor 2)
- ELK4 (ETS transcription factor ELK4)
- SELENON (selenoprotein N)
- NUP50 (nucleoporin 50)
- ANGPTL2 (angiopoietin like 2)
- NUP42 (nucleoporin 42)
- SRPK1 (SRSF protein kinase 1)
- HNRNPUL2 (heterogeneous nuclear ribonucleoprotein U like 2)
- G6PD (glucose-6-phosphate dehydrogenase)
- WSB1 (WD repeat and SOCS box containing 1)
- CTBP1 (C-terminal binding protein 1)
- PPM1A (protein phosphatase, Mg2+/Mn2+ dependent 1A)
- MRFAP1 (Morf4 family associated protein 1)
- SLC75A1 (solute carrier family 75 member 1)
- MRPS35 (mitochondrial ribosomal protein S35)
- GDF11 (growth differentiation factor 11)
- ZMYND19 (zinc finger MYND-type containing 19)
- SH2B3 (SH2B adaptor protein 3)
- PIP4K2A (phosphatidylinositol-5-phosphate 4-kinase type 2 alpha)
- GORASP1 (golgi reassembly stacking protein 1)
- TBCC (tubulin folding cofactor C)
- SMIM12 (small integral membrane protein 12)
- TAF3 (TATA-box binding protein associated factor 3)
- GLRX5 (glutaredoxin 5)
- ISCA1 (iron-sulfur cluster assembly 1)
- TCF3 (transcription factor 3)
- ZCCHC24 (zinc finger CCHC-type containing 24)
- NFAT5 (nuclear factor of activated T cells 5)
- STAU1 (staufen double-stranded RNA binding protein 1)
- TRRAP (transformation/transcription domain associated protein)
- BAP1 (BRCA1 associated deubiquitinase 1)
- THAP5 (THAP domain containing 5)
- SPIRE1 (spire type actin nucleation factor 1)
- ADAM19 (ADAM metallopeptidase domain 19)

microRNA: hsa-miR-3940-3p
